# PROPANTHELINE

Organism: Homo sapiens
Source: DGIdb

Targets (6):
- CHRM4 (cholinergic receptor muscarinic 4): inhibitor; GuideToPharmacology
- CYP1A2 (cytochrome P450 family 1 subfamily A member 2): DTC
- CHRM2 (cholinergic receptor muscarinic 2): inhibitor; GuideToPharmacology
- CYP2D6 (cytochrome P450 family 2 subfamily D member 6 (gene/pseudogene)): DTC
- CHRM3 (cholinergic receptor muscarinic 3): inhibitor; GuideToPharmacology
- CHRM1 (cholinergic receptor muscarinic 1): inhibitor; GuideToPharmacology, TEND, TTD, TdgClinicalTrial
